# NOTO (notochord homeobox)

Organism: Homo sapiens
Source: ChEA3 tissue library, hematopoietic
Content: genes co-expressed with the factor in samples of this tissue

Co-expressed genes (300):
MOGAT3, DRAXIN, SLC28A2, YWHAQP5, ACKR2, HAMP, TCF23, CHST6, TMEM130, GLB1L3, DENND2A, PDE4C, AC073065.3, CA5A, P2RX5-TAX1BP3, HMGB1P39, SSTR2, SLC1A6, GTF2IRD2, ZNF382, SAMD5, MS4A10, SLC29A4, RERG, NPFFR1,
CPT1C, FER1L4, TFAP4, MYH7B, GGT6, SH2D3A, ZNF843, RIMS2, RNF207, PRKN, MAS1, SULT2A1, AKR1D1, USHBP1, PLA2G4C, FUT2, TLCD2, PCDHB1, DACT3, RP1-296G17.3, RP11-617J18.1, DDX25, SCRG1, CA6, RP11-347C12.3,
CCDC27, CTRC, SLC7A14, FFAR4, ADAM29, TACC2, IYD, DNAL1, SLC47A1, TRPV3, PRSS27, FER1L5, KCTD19, Z97634.3, ACBD7, ANKS1B, KCNK3, PLPP2, DENND2C, CFAP74, FBXO27, FITM2, TAC4, RSPH10B2, GALNT16,
CHDH, MYO15A, NIPAL1, ASB18, SCIN, WTIP, PIGR, PRR19, ARHGEF4, SLC30A2, AC016712.1, PCDHA5, PCDHA9, TSPAN10, DNAH7, AL049794.1, STMND1, TSLIG3C, RBM22P2, RSPH10B, CHRNB4, ZFP14, SIM2, VSTM4, LRRC74B,
PLCD3, PSMD10P2, RP11-382D8.5, LGSN, CLCN2, MDM4, HAP1, ATP6V0D2, TYRO3, MDS2, SLC51A, ADCY2, PCDHA4, SPATA17, CFAP221, KIAA1671, SLC52A1, MOBP, PTK6, HMGB1P8, LRRC74BNL, CTD-2547L16.3, NANOG, CATSPERG, TMPRSS11B,
SLC6A4, IQANK1, CTC-543D15.1, PGBD5, CYP4F8, KCNC2, ZNF969P, ZNF713, HCAR1, ZNF483, RP11-809N15.3, KIR3DX1, TNNT2, SVOP, HMCN2, BMPR1A, RP11-339B9.1, RP11-231P20.2, LYPD5, STRA6, PRELID3A, C2orf92, OPRD1, ZNF674, NRXN3,
ATCAY, GALR1, CYP17A1, HOGA1, DMC1, C3orf70, ALDH1L1, SYNPO2L, NPHP1, ADAMTS4, RP11-15G8.1, LCTL, FAM3A, ZNF793, CYP2B7P, RPLP0P2, AS3MT, LGI1, AC012454.4, CX3CL1, RP11-307A17.2, PRR27, FLT3LG, PTGR1, BNIP3P28,
MAST1, CELA2A, HTN1, BSND, MRPS17P1, TTC16, AC110926.4, ZBTB8B, MLPH, FBLIM1, NPTXR, MKRN9P, RP11-286N22.8, CATSPERB, RP11-44F14.1, MYT1L, DOCK8-AS1, SLC16A10, A1BG, RP13-130D24.1, PLXDC1, POPDC1, AAMDC, BCAS4, CHST5,
PHYHD1, HERC2P8, LEP, ZNF213, PKD1L2, GTF2IRD1, ZNF556, CIART, MORN3, GPR83, RPS6P20, HSD17B13, PRELP, CLDN4, PLEKHD1, RBFOX3, IL17RD, DISP2, C6orf132, HERC2P5, COLEC12, CABP4, ERN2, ABCB5, OTUD7B,
LUZP2, SLC1A2, RP11-77H9.1, CCDC38, GHR, HSPA4L, RP11-58E21.1, TMEM105, PSPN, AGMAT, NANOGP1, RP11-820K3.3, ZNF774, STRC, RP11-229P13.2, UEVLD, STAC2, KSR2, SLC36A2, SPATA6L, ODAPH, HES2, BNIP3P37, AGBL4, SYP,
CIBAR1P2, TMEM145, KLB, MAPK13, MYCBPAP, RP1-34L19.1, LRRD1, WNT9B, RP11-2I17.1, GPLD1, CACNA1A, LONRF2, SLC13A5, FFAR2, FLJ42102, MTND4P30, ANKS4B, WTAP, KIRREL3, ARK2C, NOS2P3, TMEM191C, RGS9, SCN3B, ZNF19,
KRT15, KCNJ5, RP11-492D6.3, OLAH, AC131263.1, ZNF385C, MIR9-1HG, OTUD6A, C5AR2, ADGRF1, ARPIN, XKR4, CFAP251, AMD1P4, ACOXL, SLC25A42, UGT1A1, MAPT, ELF5, TTYH1, HTR1D, DNAJC22, RP5-961K14.2, RIMKLA, CNDP1
